Disease: Hepatic Fibrosis, Congenital
Species: Homo sapiens
Database: DisGeNET, all sources
UMLS: C0009714
Class: Disease or Syndrome

Score 0.3 or more (3):
TMEM67, CC2D2A, IFNL3

Score 0.1 to 0.3 (47):
ACE, PKHD1, RBPJ, MPI, NOTCH1, NPHP1, CYP7B1, IQCB1, SDCCAG8, PNPLA6, DOLK, CEP164, RPGRIP1L, IFT54, NPHP3, B9D1, INVS, SLC40A1, WDPCP, TMEM216, DLL4, MKS1, DYNC2I1, CEP55, INPP5E,
RPGRIP1, ARHGAP31, WDR35, IFT80, DOCK6, WDR19, HAMP, TMEM231, DYNC2H1, TTC21B, CSPP1, TCTN2, CEP290, B9D2, TMEM107, DYNC2I2, HJV, DZIP1L, NPHP4, POC1B, EOGT, TTC21B-AS1

Score below 0.1, mostly text-mined (13):
CD44, CCN2, DES, IL1B, PRKCA, PRKCB, PRKD1, TGFB1, THBS1, GGTLC1, PRRT2, MIR15A, LOC102724197
